Organism: Bos taurus
Source: Gene Ontology annotations
Aspect: biological process
Evidence codes: IDA direct assay; IEA electronic annotation; ISS sequence or structural similarity

Genes annotated directly (3):
- ADAMTS2 (ADAM metallopeptidase with thrombospondin type 1 motif 2): involved in, IDA (has input UniProtKB:P05539) PMID:11408482
- PLOD1 (procollagen-lysine,2-oxoglutarate 5-dioxygenase 1): involved in, ISS
- RCN3 (reticulocalbin 3): involved in, ISS

Genes annotated directly: involved in, IEA (8):
ADAMTS3, COL1A1, COL5A1, P3H4, PLOD3, TMEM131, TRAM2, TRAPPC8

GO term: collagen biosynthetic process
The chemical reactions and pathways resulting in the formation of collagen, any of a group of fibrous proteins of very high tensile strength that form the main component of connective tissue in animals. Collagen is highly enriched in glycine (some regions are 33% glycine) and proline, occurring predominantly as 3-hydroxyproline (about 20%).
Identifier: GO:0032964
Synonyms: collagen anabolism; collagen biosynthesis; collagen formation; collagen synthesis
Parent terms: is a biosynthetic process; is a collagen metabolic process
